GO term: establishment of meiotic spindle orientation
Species: Bos taurus
Database: Gene Ontology annotations
Description: Any process that set the alignment of meiotic spindle relative to other cellular structures.
Identifier: GO:0051296
Synonyms: establishment of spindle orientation involved in meiotic cell cycle; meiotic spindle orientation; orienting of meiotic spindle
Parent terms: is a establishment of spindle orientation; is a establishment of meiotic spindle localization
Aspect: biological process
Evidence codes: IEA electronic annotation; ISS sequence or structural similarity

Genes annotated directly (4):
- SKA2 (spindle and kinetochore associated complex subunit 2): involved in, ISS
- MOS (MOS proto-oncogene, serine/threonine kinase): involved in, IEA
- SKA3 (spindle and kinetochore associated complex subunit 3): involved in, ISS
- SKA1 (spindle and kinetochore associated complex subunit 1): involved in, ISS
